GO term: cell wall macromolecule catabolic process
Species: Caenorhabditis elegans
Database: Gene Ontology annotations
Description: The chemical reactions and pathways resulting in the breakdown of macromolecules that form part of a cell wall.
Identifier: GO:0016998
Synonyms: cellular cell wall macromolecule breakdown; cellular cell wall macromolecule catabolic process; cellular cell wall macromolecule catabolism; cellular cell wall macromolecule degradation
Parent terms: is a macromolecule catabolic process; is a cell wall macromolecule metabolic process
Aspect: biological process
Evidence codes: IEA electronic annotation

Genes annotated directly: involved in, IEA (13):
- cht-5 (Glycoside hydrolase family 19 catalytic domain-containing protein)
- cht-6 (Glycoside hydrolase family 19 catalytic domain-containing protein)
- lys-1 (Lysozyme-like protein 1)
- lys-10 (LYSozyme)
- lys-2 (Lysozyme-like protein 2)
- lys-3 (Lysozyme-like protein 3)
- lys-4 (LYSozyme)
- lys-5 (Lysozyme-like protein 5)
- lys-6 (LYSozyme)
- lys-7 (Lysozyme-like protein 7)
- lys-8 (LYSozyme)
- R10D12.15 (Glycoside hydrolase family 19 catalytic domain-containing protein)
- T26F2.1 (Glycoside hydrolase family 19 catalytic domain-containing protein)
